Organism: Bos taurus
Source: Gene Ontology annotations
Aspect: cellular component
Evidence codes: IBA biological aspect of ancestor; IEA electronic annotation; ISS sequence or structural similarity

Genes annotated directly (2):
- SPG21 (SPG21 abhydrolase domain containing, maspardin): is active in, IBA | located in, ISS
- TMED10 (transmembrane p24 trafficking protein 10): located in, ISS

Genes annotated directly: is active in, IBA (5):
F6RJ01, GOPC, RAB13, RAB8A, RAB8B

Genes annotated directly: located in, IEA (4):
CLRN1, ATP7A, SLC2A4, IGF2R

Further genes annotated to more specific terms (16):
- AP1G1 (adaptor related protein complex 1 subunit gamma 1)
- AP1G2 (adaptor related protein complex 1 subunit gamma 2)
- AP1M1 (adaptor related protein complex 1 subunit mu 1)
- AP1M2 (adaptor related protein complex 1 subunit mu 2)
- AP1S1 (adaptor related protein complex 1 subunit sigma 1)
- AP1S2 (adaptor related protein complex 1 subunit sigma 2)
- AP1S3 (adaptor related protein complex 1 subunit sigma 3)
- AP2B1 (adaptor related protein complex 2 subunit beta 1)
- AP4B1 (adaptor related protein complex 4 subunit beta 1)
- CLBA1 (clathrin binding box of aftiphilin containing 1)
- CLTA (clathrin light chain A)
- CLTB (clathrin light chain B)
- CLTC (clathrin heavy chain)
- E1B705
- SLC18A3 (solute carrier family 18 member A3)
- SYNRG (synergin gamma)

GO term: trans-Golgi network transport vesicle
A vesicle that mediates transport between the trans-Golgi network and other parts of the cell.
Identifier: GO:0030140
Synonyms: TGN transport vesicle; trans-Golgi network constitutive secretory pathway transport vesicle
Parent terms: is a Golgi-associated vesicle; is a transport vesicle; is a clathrin-coated vesicle
Child terms with annotated genes: trans-Golgi network transport vesicle membrane (16)
